PC(18:2(9Z,12Z)/16:1(9Z))
Homo sapiens, Harmonizome dataset HMDB Metabolites of Enzymes

Link: http://www.hmdb.ca/metabolites/HMDB08134
Set type: metabolite
Association: protein-metabolite associations by manual literature curation
Measurement: association by literature curation

Genes (77):
ABCB4, APOA5, ARFGAP1, ATP10A, ATP10B, ATP10D, ATP11A, ATP11B, ATP11C, ATP8A1, ATP8A2, ATP8B1, ATP8B2, ATP8B3, ATP8B4, ATP9A, BDH1, CEPT1, CHKA, CHPT1, CLC, LCAT, LPCAT1, LPCAT2, LPCAT3,
LRAT, LYPLA1, LYPLA2, MOGAT2, PCTP, PCYT1A, PCYT1B, PEBP1, PEBP4, PEMT, PITPNA, PITPNB, PITPNM1, PITPNM2, PITPNM3, PLA2G10, PLA2G12A, PLA2G12B, PLA2G15, PLA2G1B, PLA2G2A, PLA2G2C, PLA2G2D, PLA2G2E, PLA2G2F,
PLA2G3, PLA2G4A, PLA2G4B, PLA2G4C, PLA2G4D, PLA2G4E, PLA2G4F, PLA2G5, PLA2G6, PLB1, PLCD3, PLD1, PLD2, PLD3, PLD4, PLD6, PLSCR1, PLSCR2, PLSCR3, PLSCR4, PLSCR5, PLTP, PNPLA6, PTDSS1, SCGB1A1,
SGMS1, SGMS2
